endochondral bone growth
Bos taurus, Gene Ontology annotations

The increase in size or mass of an endochondral bone that contributes to the shaping of the bone.

Identifier: GO:0003416
Parent terms: is a bone growth
Child terms with annotated genes: growth plate cartilage development (5)
Aspect: biological process
Evidence codes: IEA electronic annotation

Genes annotated directly (2):
- DDR2 (discoidin domain receptor tyrosine kinase 2): involved in, IEA
- EVC (EvC ciliary complex subunit 1): involved in, IEA

Further genes annotated to more specific terms (5):
- NPPC (natriuretic peptide C)
- ATF2 (activating transcription factor 2)
- ANXA6 (annexin A6)
- CER1 (cerberus 1, DAN family BMP antagonist)
- RARG (retinoic acid receptor gamma)
